5S class rRNA transcription by RNA polymerase III (GO:0042791)
Homo sapiens, miEAA, GO Annotations indirect mature

microRNAs (200):
hsa-let-7a-5p, hsa-let-7b-5p, hsa-let-7c-5p, hsa-let-7d-3p, hsa-let-7e-3p, hsa-let-7e-5p, hsa-miR-1-3p, hsa-miR-10a-5p, hsa-miR-1182, hsa-miR-1199-5p, hsa-miR-1200, hsa-miR-1207-3p, hsa-miR-1207-5p, hsa-miR-122-5p, hsa-miR-124-3p, hsa-miR-1247-3p, hsa-miR-1249-5p, hsa-miR-1251-5p, hsa-miR-1260b, hsa-miR-1273h-5p, hsa-miR-1295b-5p, hsa-miR-1296-5p, hsa-miR-1299, hsa-miR-1304-3p, hsa-miR-130a-5p,
hsa-miR-1321, hsa-miR-1324, hsa-miR-149-3p, hsa-miR-16-5p, hsa-miR-1827, hsa-miR-186-3p, hsa-miR-188-5p, hsa-miR-1910-3p, hsa-miR-1911-3p, hsa-miR-1912-3p, hsa-miR-1976, hsa-miR-204-5p, hsa-miR-211-5p, hsa-miR-216a-5p, hsa-miR-221-5p, hsa-miR-222-3p, hsa-miR-2276-5p, hsa-miR-23a-3p, hsa-miR-23b-3p, hsa-miR-23c, hsa-miR-24-3p, hsa-miR-28-5p, hsa-miR-29b-1-5p, hsa-miR-30a-5p, hsa-miR-30b-3p,
hsa-miR-30c-5p, hsa-miR-3130-5p, hsa-miR-3139, hsa-miR-3160-3p, hsa-miR-3162-5p, hsa-miR-3173-3p, hsa-miR-3183, hsa-miR-3184-3p, hsa-miR-3192-5p, hsa-miR-320a-3p, hsa-miR-324-5p, hsa-miR-331-3p, hsa-miR-34a-5p, hsa-miR-3606-3p, hsa-miR-3612, hsa-miR-3646, hsa-miR-3650, hsa-miR-3652, hsa-miR-3688-5p, hsa-miR-3689a-3p, hsa-miR-3689b-3p, hsa-miR-3689c, hsa-miR-383-3p, hsa-miR-3913-3p, hsa-miR-3925-3p,
hsa-miR-3929, hsa-miR-3937, hsa-miR-4259, hsa-miR-4279, hsa-miR-4282, hsa-miR-4284, hsa-miR-4308, hsa-miR-4324, hsa-miR-4327, hsa-miR-4428, hsa-miR-4430, hsa-miR-4433a-3p, hsa-miR-4433b-3p, hsa-miR-4446-5p, hsa-miR-4477b, hsa-miR-4478, hsa-miR-4482-5p, hsa-miR-4487, hsa-miR-4505, hsa-miR-4510, hsa-miR-4514, hsa-miR-455-3p, hsa-miR-4633-3p, hsa-miR-4645-5p, hsa-miR-4649-3p,
hsa-miR-4673, hsa-miR-4680-5p, hsa-miR-4692, hsa-miR-4695-5p, hsa-miR-4722-3p, hsa-miR-4722-5p, hsa-miR-4723-3p, hsa-miR-4726-3p, hsa-miR-4728-5p, hsa-miR-4736, hsa-miR-4739, hsa-miR-4755-5p, hsa-miR-4756-5p, hsa-miR-4763-3p, hsa-miR-4768-3p, hsa-miR-4772-3p, hsa-miR-4786-5p, hsa-miR-4793-5p, hsa-miR-4794, hsa-miR-484, hsa-miR-485-5p, hsa-miR-489-3p, hsa-miR-494-3p, hsa-miR-498-5p, hsa-miR-5006-3p,
hsa-miR-513a-3p, hsa-miR-513c-3p, hsa-miR-544b, hsa-miR-5571-5p, hsa-miR-558, hsa-miR-571, hsa-miR-5787, hsa-miR-598-3p, hsa-miR-610, hsa-miR-6127, hsa-miR-6128, hsa-miR-6129, hsa-miR-6130, hsa-miR-6133, hsa-miR-615-3p, hsa-miR-623, hsa-miR-642a-5p, hsa-miR-644a, hsa-miR-6499-3p, hsa-miR-650, hsa-miR-6500-5p, hsa-miR-6502-3p, hsa-miR-6511a-5p, hsa-miR-6516-5p, hsa-miR-652-3p,
hsa-miR-660-3p, hsa-miR-664a-5p, hsa-miR-665, hsa-miR-6715a-3p, hsa-miR-6715b-3p, hsa-miR-6727-3p, hsa-miR-6736-3p, hsa-miR-6746-5p, hsa-miR-6747-3p, hsa-miR-6751-3p, hsa-miR-6760-5p, hsa-miR-6769b-3p, hsa-miR-6771-5p, hsa-miR-6779-5p, hsa-miR-6780a-5p, hsa-miR-6785-5p, hsa-miR-6787-3p, hsa-miR-6791-3p, hsa-miR-6797-5p, hsa-miR-6799-5p, hsa-miR-6807-5p, hsa-miR-6808-5p, hsa-miR-6829-3p, hsa-miR-6842-3p, hsa-miR-6846-3p,
hsa-miR-6866-3p, hsa-miR-6869-5p, hsa-miR-6883-5p, hsa-miR-6884-5p, hsa-miR-6890-3p, hsa-miR-6891-5p, hsa-miR-6892-3p, hsa-miR-6893-5p, hsa-miR-7-5p, hsa-miR-708-5p, hsa-miR-7106-5p, hsa-miR-7150, hsa-miR-7160-5p, hsa-miR-760, hsa-miR-766-3p, hsa-miR-7977, hsa-miR-8073, hsa-miR-873-5p, hsa-miR-875-3p, hsa-miR-877-3p, hsa-miR-891a-3p, hsa-miR-92a-3p, hsa-miR-935, hsa-miR-940, hsa-miR-941
